lipid homeostasis (GO:0055088)
Homo sapiens, miEAA, GO Annotations mature

microRNAs (2):
- hsa-miR-148a-3p
- hsa-miR-128-3p
